# medial row of triple row of wing sensilla

Organism: Drosophila melanogaster
Source: FlyBase phenotype annotations (phenotypic class, or the anatomical structure affected)

Medial-most sensilla row of the triple row. It is composed of approximately 80 (for males) and 86 (females) stout, singly innervated mechanosensory bristles (Hartenstein and Posakony, 1989).

Genes whose perturbation gives this phenotype (21):
- ap (apterous): ap<e>
- sc (scute): sc<10-1> PMID:16554363
- salm (spalt major): salm<1> (ectopic) PMID:9006064; salm<1> (ectopic) PMID:9753669; salm<16> PMID:9006064
- Delta (delta): Delta<RevF10> PMID:8600026
- sina (seven in absentia): sina<2> PMID:2146028; sina<3> PMID:2146028
- Usp47 (Ubiquitin specific protease 47): Usp47<Evar1> PMID:8816485
- Notum (notum): Notum<I6> (ectopic) PMID:15647319
- vri (vrille): vri<k05901> (somatic clone) PMID:12835382; vri<2> (somatic clone) PMID:12835382; vri<1> (somatic clone) PMID:12835382; 2 more
- noi (noisette): noi<20> PMID:9528755
- dsh (dishevelled): dsh<3> PMID:8900280
- N (Notch): N<int.hs> (heat sensitive) PMID:8601489
- Dll (Distal-less): Dll<17> (somatic clone) PMID:9303541
- tkv (thickveins): tkv<6> PMID:9006069
- nub (nubbin): nub<2> PMID:9326622; nub<1> PMID:9326622
- Dipr (Distal into proximal): Dipr<1> PMID:6801435
- ct (cut): ct<6> PMID:8812116; ct<K> PMID:15956666
- ab (abrupt): ab<1> PMID:7498790
- hh (hedgehog): hh<h9D> PMID:7958947
- hry (hairy): hry<1> PMID:8491195
- H (Hairless): H<E31> PMID:9518521
- Ras64B (Ras oncogene at 64B): Ras64B<Val14> (maternal effect) PMID:2838380; Ras64B<Val14.hs> (maternal effect) PMID:2838380

Further genes annotated to more specific terms (2):
- Arf6 (ADP ribosylation factor 6)
- Pkn (Protein kinase N)

Identifier: FBbt:00004331
Synonyms: medial triple row
Parent terms: is a sensillum row; part of triple row of wing sensilla; part of dorsal row of wing sensilla
Child terms with annotated genes: mechanosensory medial triple row bristle (2)
